Gene list: alveolar wall
Species: Homo sapiens
Database: Harmonizome dataset TISSUES Text-mining Tissue Protein Expression Evidence Scores
Description: The alveolar walls contain capillaries and a very small interstitial space. In some alveolar walls there are pores between alveoli. There are two major alveolar cell types in the alveolar wall: 1. Flat Type I cells forming the structure of a alveolar wall. 2. Type II cells which secrete surfactant which lowers the surface tension and divide to produce Type I cells. (BRENDA Tissue and Enzyme Source Ontology, BTO_0002543)
Set type: tissue
Association: protein-tissue associations from automated text-mining of biomedical literature
Measurement: association by text-mining

Genes (431):
SFTPC, SFTPB, PROS2P, ABCA3, SFTPD, NKX2-1, FGF7, SCGB1A1, MUC1, AQP5, LPCAT3, SOD2, CAT, FN1, NAPSA, SFTPA1, TNF, PCNA, TGFB1, RAB38, SFTPA2, CASP3, ALB, DNTT, ELN,
CKAP4, IL1B, ALPP, ALPG, ALPL, ICAM1, KRT18, PDPN, MMP12, LPCAT1, DNAH8, GPX1, CPM, MMP9, FGF10, GPX4, PLA2G1B, GPX5, CAV1, CD68, SCNN1A, SFTA3, CHKA, TP53, HPS1,
ELANE, CXCL8, CCL26, MMP2, SFTA2, FOXJ1, CCL2, BAX, INTS12, DECR1, ANXA7, CD4, MPO, CYP2B6, LYZ, TSPO, ACE2, MMP1, IL6, CEBPD, AGER, SLC34A2, GLB1, CSN2, FOXM1,
CAV2, GSTCD, SOD3, CCL24, TLR4, PTHLH, FASLG, FGF1, CCL3, BLOC1S6, GSR, RLIM, CYP1A1, SCNN1G, INS, TSC2, LAMP3, TIMP1, IGF1, CDH1, ACE, PCLAF, LAMB2, CH25H, CSN1S1,
SERPINH1, ATP6V1C2, POR, AKT1, ACP3, CCDC59, SCNN1B, AQP3, SERPINA1, GPR162, CD79A, EDN1, FTH1, GGT1, VEGFA, SLPI, LRP2, MED27, ASPH, IL1A, ARL5A, FTL, ABCA12, FOXA1, IFNL1,
DCN, STAT3, EGFR, PTGER4, PLG, KRT7, AQP1, HPS4, CEACAM6, GNPAT, TNC, KRT19, CYP20A1, RPS21, HSD17B11, KLHL20, CFTR, ARL14, VCAM1, AKR7A3, ITGB6, GPX3, FBLN5, AQP4, RGMB,
CLDN5, GSTA1, PLAGL2, FLT1, CLDN18, TF, DDIT4, HRAS, DEFB1, ERRFI1, GSTA3, GSTA2, GSTA4, CD34, CLDN4, CD44, SNX5, PLTP, JUN, HMOX1, ELF5, NGLY1, HBA1, FCN1, VCAN,
STAT5A, RAB4B, HBA2, UNC13C, ANXA2, CLDN7, CTSH, CALCA, MME, TIMP2, KRAS, SMAD2, PDGFB, GAPDH, FASN, KRT8, BMPR1A, NOS3, CLDN3, PRMT2, CXCL10, LALBA, XPNPEP1, CRTAC1, FLCN,
THOP1, CXCL2, CSF2, HEBP1, ABCA1, IL10, CYP2E1, CCR3, CTSE, GABRP, MET, BCL2, CRYZ, TSC1, PPARG, DHRS2, HMGB1, GJA1, NT5C, S100A9, SH3GLB1, THBD, F8, CA6, HUNK,
GZMA, BRS3, TMPRSS11D, GSS, ABHD2, LOX, ULK2, OCLN, HSPA4L, FGF2, PRLR, ANKK1, G6PD, PPA2, KRT14, CTNNAL1, ANXA4, CLEC1B, GLRX3, SCP2, GPX2, TGFB2, FOXA2, HIF3A, FCN3,
CADM1, NFE2L2, FOSL1, SLC35A1, SGK1, PTGS2, NDST1, ENO2, CYP1B1, TJP1, CLDN1, NQO1, CXCL1, NKRF, CDKN1A, TJP2, NR3C1, SMAD3, DST, CTSS, PRDX6, LEP, FCN2, GRP, LTF,
MIB1, CCL11, PI3, MMP8, C3orf18, ANXA5, CTSD, SYP, C1S, DOK3, S100A8, TMPRSS2, NRAS, ITGAM, ANPEP, PRF1, SNAP23, CDON, MARK4, LYNX1, F3, CCND1, MIXL1, PODXL, COL1A2,
PGR, APOA1, IFNA1, NPPA, SCPEP1, ECE1, ERN1, MECP2, XBP1, LAMP2, HSPA4, SPP1, GLTP, ACTB, BGN, ALDH3A1, NFE2L3, ANXA1, EIF3E, FGFR4, NDUFC2, LRRC38, GRHL2, CTSB, CNGA1,
SCGB3A2, DUOX1, ACTG1, RHOA, ADA, SEBOX, BCL2L1, IGF2BP3, LRBA, MMP7, CAV3, MAPK8, PCYT1B, MRC1, SMAD7, CPVL, FOXF2, FOXN4, GCLC, NCK2, HACD3, ABO, NOTCH4, KAT8, ECI1,
SREBF1, ANXA8, STX2, QSOX1, TICAM2, NSF, CUBN, TM4SF1, SETD7, CDS2, MYL9, ACRBP, G6PC3, SPTLC2, KLHL17, CTSZ, SCAP, DGKZ, CFHR1, DGKA, NAPA, SZRD1, HOXB3, UNC13D, VAMP8,
UNC13A, UNC13B, CCL8, GLG1, IL33R, LTBP3, DUOXA1, LAMA5, CARM1, LTBP2, FLOT2, SREBF2, NBPF1, STYK1, PMP2, NFKB2, LAMC2, BDH1, MRPL58, ICOSLG, SLC20A2, DNMT3B, DSP, CXCL5, DDIT3,
TFRC, FGFR2, FLOT1, PTPN3, ATF4, PTPRS, DSPP, GSTM4, MGAT5, FBP1, SPTB, CCNB2, PRDM2, PRSS8, ULK1, FTSJ1, PGC, ESRP1, CCL5, MBOAT2, NPC2, MDK, CYP2S1, PCYT1A, GLRX2,
MX2, SERPINE1, NTRK2, DCLK3, GPRC5A, P2RY2
